Organism: Homo sapiens
Source: miEAA, GO Annotations indirect mature (part 1 of 2)

microRNAs (2348):
hsa-miR-2113, hsa-miR-4717-5p, hsa-miR-3074-5p, hsa-miR-5197-5p, hsa-miR-635, hsa-miR-380-3p, hsa-miR-130b-3p, hsa-miR-6882-5p, hsa-miR-6883-3p, hsa-miR-5681a, hsa-miR-4308, hsa-miR-1909-3p, hsa-miR-711, hsa-miR-4712-3p, hsa-miR-345-3p, hsa-miR-548ba, hsa-miR-6510-5p, hsa-miR-4743-5p, hsa-miR-4768-3p, hsa-miR-3913-3p, hsa-miR-1180-5p, hsa-miR-887-3p, hsa-miR-548d-5p, hsa-miR-6722-3p, hsa-miR-6778-3p,
hsa-miR-663a, hsa-miR-1911-5p, hsa-miR-4742-3p, hsa-miR-548as-3p, hsa-miR-518a-3p, hsa-miR-539-3p, hsa-miR-6516-5p, hsa-miR-3920, hsa-miR-146a-3p, hsa-miR-203a-5p, hsa-miR-196a-5p, hsa-miR-3606-3p, hsa-miR-199a-3p, hsa-miR-921, hsa-miR-6790-5p, hsa-miR-29c-3p, hsa-miR-6875-3p, hsa-miR-5588-5p, hsa-miR-548g-3p, hsa-miR-891b, hsa-miR-5187-3p, hsa-miR-668-5p, hsa-miR-4643, hsa-miR-299-5p, hsa-miR-1298-5p,
hsa-miR-6821-3p, hsa-miR-3616-3p, hsa-miR-578, hsa-miR-4495, hsa-miR-2277-3p, hsa-miR-4325, hsa-miR-143-3p, hsa-miR-6868-3p, hsa-miR-3118, hsa-miR-204-5p, hsa-miR-4801, hsa-miR-573, hsa-miR-6762-3p, hsa-miR-208b-5p, hsa-miR-3668, hsa-miR-378e, hsa-miR-6775-3p, hsa-miR-518d-5p, hsa-miR-548ah-3p, hsa-miR-2467-3p, hsa-miR-5787, hsa-miR-128-3p, hsa-miR-3064-3p, hsa-miR-4797-5p, hsa-miR-6741-3p,
hsa-miR-6503-5p, hsa-miR-185-5p, hsa-miR-3935, hsa-miR-4475, hsa-miR-30b-5p, hsa-miR-4514, hsa-miR-4286, hsa-miR-548ai, hsa-miR-6816-3p, hsa-miR-6752-3p, hsa-miR-134-3p, hsa-miR-328-3p, hsa-miR-6746-5p, hsa-miR-6800-3p, hsa-miR-6871-3p, hsa-miR-4292, hsa-miR-127-5p, hsa-miR-4655-3p, hsa-miR-3123, hsa-miR-3159, hsa-miR-7114-5p, hsa-miR-622, hsa-miR-3117-5p, hsa-miR-3186-5p, hsa-miR-5579-3p,
hsa-miR-1908-5p, hsa-miR-6764-5p, hsa-miR-892c-3p, hsa-miR-8054, hsa-miR-922, hsa-miR-16-2-3p, hsa-miR-6880-3p, hsa-miR-4525, hsa-miR-642b-3p, hsa-miR-4802-5p, hsa-miR-450a-5p, hsa-miR-510-3p, hsa-miR-4320, hsa-miR-6511a-5p, hsa-miR-372-5p, hsa-miR-424-5p, hsa-miR-8081, hsa-miR-548f-5p, hsa-miR-626, hsa-miR-6748-5p, hsa-miR-525-5p, hsa-miR-133b, hsa-miR-135a-5p, hsa-miR-7846-3p, hsa-miR-499b-5p,
hsa-miR-6838-3p, hsa-miR-3663-5p, hsa-miR-3680-5p, hsa-miR-6736-3p, hsa-miR-625-3p, hsa-miR-6744-5p, hsa-miR-6505-3p, hsa-miR-6753-3p, hsa-miR-30d-3p, hsa-miR-410-5p, hsa-miR-6777-3p, hsa-miR-92b-5p, hsa-miR-6856-3p, hsa-miR-4484, hsa-miR-4640-5p, hsa-miR-1249-5p, hsa-miR-3132, hsa-miR-1976, hsa-miR-302e, hsa-miR-603, hsa-miR-6876-5p, hsa-miR-6729-3p, hsa-miR-3179, hsa-miR-140-3p, hsa-miR-769-3p,
hsa-miR-4478, hsa-miR-6803-5p, hsa-miR-4706, hsa-miR-4704-5p, hsa-miR-6885-3p, hsa-miR-4793-3p, hsa-miR-1224-5p, hsa-miR-3659, hsa-miR-6883-5p, hsa-miR-2115-5p, hsa-miR-4799-3p, hsa-miR-3150a-3p, hsa-miR-3682-3p, hsa-miR-4796-3p, hsa-miR-193a-3p, hsa-miR-6857-5p, hsa-miR-429, hsa-miR-4755-3p, hsa-miR-6845-5p, hsa-miR-8067, hsa-miR-8052, hsa-miR-4695-3p, hsa-miR-139-3p, hsa-miR-5701, hsa-miR-3684,
hsa-miR-3914, hsa-miR-5197-3p, hsa-miR-1293, hsa-miR-376a-3p, hsa-miR-664a-5p, hsa-miR-550b-3p, hsa-let-7f-2-3p, hsa-miR-25-3p, hsa-miR-1246, hsa-miR-1236-5p, hsa-miR-4436b-3p, hsa-miR-6822-5p, hsa-miR-6502-3p, hsa-miR-6814-3p, hsa-miR-3164, hsa-miR-548t-3p, hsa-miR-192-3p, hsa-miR-4760-5p, hsa-miR-5589-3p, hsa-miR-4704-3p, hsa-miR-4526, hsa-miR-3178, hsa-miR-4447, hsa-miR-1181, hsa-miR-92a-3p,
hsa-miR-632, hsa-miR-4436b-5p, hsa-miR-4694-5p, hsa-miR-24-1-5p, hsa-miR-1225-3p, hsa-miR-6848-3p, hsa-miR-28-3p, hsa-miR-3605-5p, hsa-miR-6071, hsa-miR-10b-5p, hsa-miR-615-3p, hsa-miR-4509, hsa-miR-4516, hsa-miR-6836-5p, hsa-miR-548at-3p, hsa-miR-548au-3p, hsa-miR-8083, hsa-miR-3190-3p, hsa-miR-6794-5p, hsa-miR-649, hsa-miR-4450, hsa-miR-8062, hsa-miR-548c-5p, hsa-miR-518f-5p, hsa-miR-3144-3p,
hsa-miR-4327, hsa-miR-4534, hsa-miR-1307-3p, hsa-miR-210-3p, hsa-miR-328-5p, hsa-miR-28-5p, hsa-miR-646, hsa-miR-1299, hsa-miR-4427, hsa-miR-15a-3p, hsa-miR-4743-3p, hsa-miR-1234-3p, hsa-miR-149-3p, hsa-miR-892a, hsa-miR-5699-5p, hsa-miR-5586-5p, hsa-miR-5571-3p, hsa-miR-365b-3p, hsa-miR-5002-5p, hsa-miR-6824-5p, hsa-miR-195-3p, hsa-miR-509-5p, hsa-miR-6817-3p, hsa-miR-8073, hsa-miR-15b-5p,
hsa-miR-770-5p, hsa-miR-6808-5p, hsa-miR-6807-3p, hsa-miR-6745, hsa-miR-548ab, hsa-miR-1229-5p, hsa-miR-4423-5p, hsa-miR-6781-3p, hsa-miR-382-5p, hsa-miR-3161, hsa-miR-499a-3p, hsa-miR-2052, hsa-miR-4255, hsa-let-7i-5p, hsa-miR-641, hsa-miR-367-5p, hsa-miR-7162-3p, hsa-miR-4802-3p, hsa-miR-495-5p, hsa-miR-6813-5p, hsa-miR-548ae-5p, hsa-miR-6874-3p, hsa-miR-105-5p, hsa-miR-106b-5p, hsa-miR-6780a-3p,
hsa-miR-589-5p, hsa-miR-4777-5p, hsa-miR-1260b, hsa-miR-2682-3p, hsa-miR-377-5p, hsa-miR-5580-3p, hsa-miR-4316, hsa-miR-19b-2-5p, hsa-miR-6847-5p, hsa-miR-6733-3p, hsa-miR-548az-3p, hsa-miR-519a-3p, hsa-miR-5002-3p, hsa-miR-7107-3p, hsa-miR-600, hsa-miR-6819-3p, hsa-miR-4524b-5p, hsa-miR-378f, hsa-miR-1286, hsa-miR-614, hsa-miR-548ap-3p, hsa-miR-132-5p, hsa-miR-643, hsa-miR-548y, hsa-miR-298,
hsa-miR-6513-3p, hsa-miR-6888-3p, hsa-miR-4517, hsa-miR-6877-5p, hsa-miR-6890-3p, hsa-miR-493-3p, hsa-miR-215-5p, hsa-miR-5193, hsa-miR-3657, hsa-miR-6796-5p, hsa-miR-4780, hsa-miR-942-3p, hsa-miR-6889-5p, hsa-miR-520c-5p, hsa-miR-6783-3p, hsa-miR-196a-3p, hsa-miR-532-5p, hsa-miR-4295, hsa-miR-302c-3p, hsa-miR-6788-5p, hsa-miR-568, hsa-miR-194-5p, hsa-miR-8055, hsa-miR-3153, hsa-miR-6741-5p,
hsa-miR-4677-3p, hsa-miR-202-5p, hsa-miR-506-5p, hsa-miR-3665, hsa-miR-1283, hsa-miR-4483, hsa-miR-6074, hsa-miR-3148, hsa-miR-1247-3p, hsa-miR-376b-5p, hsa-miR-4687-5p, hsa-miR-548g-5p, hsa-miR-203a-3p, hsa-miR-1271-5p, hsa-miR-4790-3p, hsa-miR-3162-3p, hsa-miR-5000-5p, hsa-miR-340-3p, hsa-miR-7114-3p, hsa-miR-375-3p, hsa-miR-4279, hsa-miR-548ar-5p, hsa-miR-4660, hsa-miR-4713-3p, hsa-miR-1197,
hsa-miR-1228-5p, hsa-miR-541-3p, hsa-miR-504-5p, hsa-miR-5703, hsa-miR-1237-3p, hsa-miR-4732-3p, hsa-miR-619-5p, hsa-miR-4656, hsa-miR-513c-3p, hsa-miR-330-5p, hsa-miR-5587-5p, hsa-miR-764, hsa-miR-26a-2-3p, hsa-miR-30e-3p, hsa-miR-4773, hsa-miR-346, hsa-miR-6768-5p, hsa-miR-548p, hsa-miR-7108-5p, hsa-miR-548q, hsa-miR-100-3p, hsa-miR-4782-3p, hsa-miR-523-5p, hsa-miR-4779, hsa-miR-3529-3p,
hsa-miR-644a, hsa-miR-217-5p, hsa-miR-555, hsa-miR-7-1-3p, hsa-miR-3198, hsa-miR-208a-5p, hsa-miR-486-5p, hsa-miR-6891-3p, hsa-miR-4323, hsa-miR-199b-3p, hsa-miR-548aq-3p, hsa-miR-508-5p, hsa-miR-6075, hsa-miR-6754-5p, hsa-miR-3158-5p, hsa-miR-3173-3p, hsa-miR-624-5p, hsa-miR-23b-5p, hsa-miR-6767-3p, hsa-miR-6077, hsa-miR-598-3p, hsa-miR-3138, hsa-miR-4737, hsa-let-7a-5p, hsa-miR-6895-3p,
hsa-miR-873-3p, hsa-miR-4445-3p, hsa-miR-4800-5p, hsa-miR-4267, hsa-miR-6857-3p, hsa-miR-6829-5p, hsa-miR-887-5p, hsa-miR-4668-3p, hsa-miR-587, hsa-miR-381-5p, hsa-miR-6165, hsa-miR-4714-5p, hsa-miR-544b, hsa-miR-4652-5p, hsa-miR-4741, hsa-miR-4537, hsa-miR-6512-5p, hsa-miR-125b-2-3p, hsa-miR-3192-3p, hsa-miR-4319, hsa-miR-10a-3p, hsa-miR-148a-3p, hsa-miR-4265, hsa-miR-541-5p, hsa-miR-939-3p,
hsa-miR-4529-5p, hsa-miR-151b, hsa-miR-5047, hsa-miR-325, hsa-miR-1261, hsa-miR-141-3p, hsa-miR-6879-5p, hsa-miR-6820-3p, hsa-miR-6759-3p, hsa-miR-4675, hsa-miR-1269b, hsa-miR-181b-3p, hsa-miR-4468, hsa-miR-7154-3p, hsa-miR-6866-3p, hsa-miR-518f-3p, hsa-miR-4680-5p, hsa-miR-6774-5p, hsa-miR-4655-5p, hsa-miR-657, hsa-miR-570-3p, hsa-miR-4735-3p, hsa-miR-4712-5p, hsa-miR-4329, hsa-miR-552-3p,
hsa-miR-302c-5p, hsa-miR-518b, hsa-miR-345-5p, hsa-miR-138-5p, hsa-miR-4672, hsa-miR-509-3-5p, hsa-miR-4774-3p, hsa-miR-1912-3p, hsa-miR-4451, hsa-miR-548an, hsa-miR-6811-3p, hsa-miR-183-3p, hsa-miR-224-5p, hsa-miR-7111-5p, hsa-miR-2682-5p, hsa-miR-640, hsa-miR-186-3p, hsa-miR-6842-3p, hsa-miR-5003-3p, hsa-miR-944, hsa-miR-584-3p, hsa-miR-548s, hsa-miR-5004-3p, hsa-miR-2909, hsa-miR-8087,
hsa-miR-6728-5p, hsa-miR-5693, hsa-miR-3960, hsa-let-7b-5p, hsa-miR-4697-3p, hsa-miR-7853-5p, hsa-miR-548a-5p, hsa-miR-211-5p, hsa-miR-637, hsa-miR-4700-5p, hsa-miR-4287, hsa-miR-655-3p, hsa-miR-5699-3p, hsa-miR-3185, hsa-miR-542-5p, hsa-miR-6873-3p, hsa-miR-4433a-3p, hsa-miR-216a-3p, hsa-miR-330-3p, hsa-miR-648, hsa-miR-34a-5p, hsa-miR-4270, hsa-miR-6724-5p, hsa-miR-590-5p, hsa-miR-1199-3p,
hsa-miR-3666, hsa-miR-9500, hsa-miR-1202, hsa-miR-519d-5p, hsa-miR-4435, hsa-miR-6759-5p, hsa-miR-1225-5p, hsa-miR-576-3p, hsa-miR-6793-5p, hsa-miR-548at-5p, hsa-miR-3649, hsa-miR-6853-5p, hsa-miR-448, hsa-miR-7155-5p, hsa-miR-4645-3p, hsa-miR-3688-3p, hsa-miR-125b-5p, hsa-miR-1538, hsa-miR-6837-5p, hsa-miR-3934-3p, hsa-miR-93-3p, hsa-miR-4703-5p, hsa-miR-6815-5p, hsa-miR-200b-5p, hsa-miR-129-5p,
hsa-miR-507, hsa-miR-132-3p, hsa-miR-767-3p, hsa-miR-455-5p, hsa-miR-4662a-3p, hsa-miR-3928-5p, hsa-miR-500a-3p, hsa-miR-4467, hsa-miR-548aj-5p, hsa-miR-7850-5p, hsa-miR-8072, hsa-miR-3691-3p, hsa-miR-7151-5p, hsa-miR-6786-5p, hsa-miR-6843-3p, hsa-miR-4277, hsa-miR-580-5p, hsa-miR-4302, hsa-miR-1253, hsa-miR-7162-5p, hsa-miR-3689c, hsa-miR-762, hsa-miR-5008-3p, hsa-miR-1252-5p, hsa-miR-6755-5p,
hsa-miR-7852-3p, hsa-miR-3156-3p, hsa-miR-4742-5p, hsa-miR-6830-5p, hsa-miR-3908, hsa-miR-3145-5p, hsa-miR-4771, hsa-miR-6894-3p, hsa-miR-208a-3p, hsa-miR-548as-5p, hsa-miR-4460, hsa-miR-3943, hsa-miR-665, hsa-miR-520a-5p, hsa-miR-4487, hsa-miR-3614-5p, hsa-miR-5682, hsa-miR-4759, hsa-miR-20a-3p, hsa-miR-2392, hsa-miR-8069, hsa-miR-4637, hsa-miR-103a-2-5p, hsa-miR-676-5p, hsa-miR-19a-5p,
hsa-miR-6807-5p, hsa-miR-4305, hsa-miR-182-5p, hsa-miR-744-3p, hsa-miR-3650, hsa-miR-1277-5p, hsa-miR-30b-3p, hsa-miR-608, hsa-miR-7152-3p, hsa-miR-4500, hsa-miR-758-3p, hsa-miR-219a-2-3p, hsa-miR-549a-3p, hsa-miR-6772-5p, hsa-miR-5006-3p, hsa-miR-548ap-5p, hsa-miR-5191, hsa-miR-214-5p, hsa-miR-517b-3p, hsa-miR-6781-5p, hsa-miR-6835-5p, hsa-miR-502-3p, hsa-miR-423-3p, hsa-miR-3180-5p, hsa-miR-4783-5p,
hsa-miR-943, hsa-miR-454-5p, hsa-miR-4452, hsa-miR-6825-5p, hsa-miR-339-3p, hsa-miR-935, hsa-miR-4283, hsa-miR-128-2-5p, hsa-miR-642b-5p, hsa-miR-5687, hsa-miR-4425, hsa-miR-891a-3p, hsa-miR-4291, hsa-miR-4695-5p, hsa-miR-583, hsa-miR-590-3p, hsa-miR-5009-5p, hsa-let-7e-5p, hsa-miR-6802-3p, hsa-miR-3620-3p, hsa-miR-9-3p, hsa-miR-374a-3p, hsa-miR-376b-3p, hsa-miR-520a-3p, hsa-miR-4690-3p,
hsa-miR-154-3p, hsa-miR-3907, hsa-miR-4766-5p, hsa-miR-545-5p, hsa-miR-548v, hsa-miR-302b-3p, hsa-miR-152-5p, hsa-miR-302f, hsa-let-7a-3p, hsa-miR-378a-3p, hsa-miR-4650-5p, hsa-miR-127-3p, hsa-miR-6811-5p, hsa-miR-4715-5p, hsa-miR-4433a-5p, hsa-miR-548c-3p, hsa-miR-4786-5p, hsa-miR-320a-3p, hsa-miR-4666a-3p, hsa-miR-653-5p, hsa-miR-6129, hsa-miR-5192, hsa-miR-323b-3p, hsa-miR-514b-5p, hsa-miR-548b-5p,
hsa-miR-6887-5p, hsa-miR-452-3p, hsa-miR-664b-5p, hsa-miR-205-5p, hsa-miR-30c-5p, hsa-miR-4786-3p, hsa-miR-3618, hsa-miR-4785, hsa-miR-3609, hsa-miR-885-3p, hsa-miR-3911, hsa-miR-5087, hsa-miR-1825, hsa-miR-520g-3p, hsa-miR-1294, hsa-miR-609, hsa-miR-122-5p, hsa-miR-6827-5p, hsa-miR-4510, hsa-miR-6884-5p, hsa-miR-561-5p, hsa-miR-4652-3p, hsa-miR-187-3p, hsa-miR-490-3p, hsa-miR-219b-5p,
hsa-miR-4782-5p, hsa-miR-20a-5p, hsa-miR-4540, hsa-miR-7855-5p, hsa-miR-4777-3p, hsa-miR-4709-3p, hsa-miR-369-5p, hsa-miR-4441, hsa-miR-3144-5p, hsa-miR-1270, hsa-miR-151a-3p, hsa-miR-1255b-2-3p, hsa-miR-671-5p, hsa-miR-591, hsa-miR-3942-5p, hsa-miR-3165, hsa-miR-4424, hsa-miR-302a-5p, hsa-miR-4789-5p, hsa-miR-1207-3p, hsa-miR-519d-3p, hsa-miR-1343-5p, hsa-miR-202-3p, hsa-miR-6721-5p, hsa-miR-8057,
hsa-miR-6505-5p, hsa-miR-1306-3p, hsa-miR-1303, hsa-miR-6890-5p, hsa-miR-873-5p, hsa-miR-924, hsa-miR-564, hsa-miR-4522, hsa-miR-548o-3p, hsa-miR-610, hsa-miR-3977, hsa-miR-3163, hsa-miR-4666a-5p, hsa-miR-676-3p, hsa-let-7f-1-3p, hsa-miR-6760-3p, hsa-miR-33b-3p, hsa-miR-4531, hsa-miR-374c-3p, hsa-miR-1178-3p, hsa-miR-221-3p, hsa-miR-26a-1-3p, hsa-miR-8058, hsa-miR-6784-3p, hsa-miR-1226-3p,
hsa-miR-7153-5p, hsa-miR-575, hsa-miR-4438, hsa-miR-607, hsa-miR-6823-3p, hsa-miR-137-3p, hsa-miR-4262, hsa-miR-5588-3p, hsa-miR-144-5p, hsa-miR-5581-3p, hsa-miR-548d-3p, hsa-miR-100-5p, hsa-miR-32-5p, hsa-miR-133a-5p, hsa-miR-516b-3p, hsa-miR-122b-5p, hsa-miR-1226-5p, hsa-miR-1268b, hsa-miR-6795-5p, hsa-miR-642a-5p, hsa-miR-548ar-3p, hsa-miR-4772-5p, hsa-miR-8066, hsa-miR-6801-3p, hsa-miR-6895-5p,
hsa-miR-3131, hsa-miR-611, hsa-miR-125b-1-3p, hsa-miR-6836-3p, hsa-miR-548x-5p, hsa-miR-371b-3p, hsa-miR-3202, hsa-miR-4745-3p, hsa-miR-744-5p, hsa-miR-5001-3p, hsa-miR-148b-5p, hsa-miR-513c-5p, hsa-miR-6742-5p, hsa-miR-301b-3p, hsa-miR-7973, hsa-miR-627-3p, hsa-miR-5585-3p, hsa-miR-3927-3p, hsa-miR-519e-5p, hsa-miR-6888-5p, hsa-miR-142-5p, hsa-miR-27a-3p, hsa-miR-362-3p, hsa-miR-1260a, hsa-miR-146a-5p,
hsa-miR-6086, hsa-miR-577, hsa-miR-15a-5p, hsa-miR-4293, hsa-miR-6864-5p, hsa-miR-6124, hsa-miR-1-5p, hsa-miR-3147, hsa-miR-6730-5p, hsa-miR-512-5p, hsa-miR-155-5p, hsa-miR-3191-5p, hsa-miR-4428, hsa-miR-3941, hsa-miR-940, hsa-miR-6134, hsa-miR-6856-5p, hsa-miR-3683, hsa-miR-890, hsa-miR-185-3p, hsa-miR-2114-3p, hsa-miR-4663, hsa-miR-4285, hsa-miR-3938, hsa-miR-5196-3p,
hsa-miR-6779-3p, hsa-miR-4764-3p, hsa-miR-3925-3p, hsa-miR-212-5p, hsa-miR-6812-3p, hsa-miR-4284, hsa-miR-126-5p, hsa-miR-1250-3p, hsa-miR-4692, hsa-miR-499a-5p, hsa-miR-4677-5p, hsa-miR-4445-5p, hsa-miR-499b-3p, hsa-miR-6854-3p, hsa-miR-3689b-3p, hsa-miR-485-5p, hsa-miR-1185-1-3p, hsa-miR-548l, hsa-miR-5584-5p, hsa-miR-642a-3p, hsa-miR-4322, hsa-miR-2276-3p, hsa-miR-3160-5p, hsa-miR-6514-5p, hsa-miR-875-3p,
hsa-miR-7849-3p, hsa-miR-4317, hsa-miR-6778-5p, hsa-miR-10b-3p, hsa-miR-6886-5p, hsa-miR-505-3p, hsa-miR-340-5p, hsa-miR-8085, hsa-miR-1227-3p, hsa-miR-23a-3p, hsa-miR-6839-5p, hsa-miR-6792-3p, hsa-miR-619-3p, hsa-miR-3140-3p, hsa-miR-4256, hsa-miR-3183, hsa-miR-588, hsa-miR-5572, hsa-miR-4762-3p, hsa-miR-621, hsa-miR-5692a, hsa-miR-377-3p, hsa-miR-556-5p, hsa-miR-1587, hsa-miR-4756-3p,
hsa-miR-4307, hsa-miR-125a-3p, hsa-miR-4463, hsa-miR-6847-3p, hsa-miR-5685, hsa-miR-3128, hsa-miR-20b-3p, hsa-miR-6088, hsa-miR-15b-3p, hsa-miR-4294, hsa-miR-3152-3p, hsa-miR-4796-5p, hsa-miR-4314, hsa-miR-1913, hsa-miR-6886-3p, hsa-miR-5571-5p, hsa-miR-26b-5p, hsa-miR-1297, hsa-miR-3652, hsa-miR-29b-2-5p, hsa-miR-2861, hsa-miR-1250-5p, hsa-miR-6752-5p, hsa-miR-192-5p, hsa-miR-1180-3p,
hsa-miR-6842-5p, hsa-miR-3065-5p, hsa-miR-4667-5p, hsa-miR-3919, hsa-miR-4300, hsa-miR-8068, hsa-miR-4722-3p, hsa-miR-548bb-5p, hsa-miR-6855-3p, hsa-miR-4310, hsa-miR-7159-3p, hsa-miR-3191-3p, hsa-miR-3177-5p, hsa-miR-6809-3p, hsa-miR-6846-5p, hsa-miR-1296-3p, hsa-miR-3129-5p, hsa-miR-6757-5p, hsa-miR-4476, hsa-miR-3678-3p, hsa-miR-6081, hsa-miR-4727-5p, hsa-miR-7161-3p, hsa-miR-7161-5p, hsa-miR-548a-3p,
hsa-miR-4536-5p, hsa-miR-210-5p, hsa-miR-4636, hsa-miR-548z, hsa-miR-8076, hsa-miR-4659a-3p, hsa-miR-580-3p, hsa-miR-5700, hsa-miR-4429, hsa-miR-1910-3p, hsa-miR-4444, hsa-miR-6770-5p, hsa-miR-656-3p, hsa-miR-1273h-5p, hsa-miR-6761-3p, hsa-miR-1237-5p, hsa-miR-30a-5p, hsa-miR-4486, hsa-miR-6893-3p, hsa-miR-6861-5p, hsa-miR-6834-5p, hsa-miR-3674, hsa-miR-6859-5p, hsa-miR-4494, hsa-miR-5088-5p,
hsa-miR-4650-3p, hsa-miR-4750-3p, hsa-miR-4776-3p, hsa-miR-4465, hsa-miR-198, hsa-miR-6853-3p, hsa-miR-6852-3p, hsa-miR-660-3p, hsa-miR-4719, hsa-miR-585-5p, hsa-miR-6872-5p, hsa-miR-7847-3p, hsa-miR-8084, hsa-miR-548k, hsa-miR-33a-3p, hsa-miR-3619-5p, hsa-miR-6742-3p, hsa-miR-455-3p, hsa-miR-532-3p, hsa-miR-6790-3p, hsa-miR-517a-3p, hsa-miR-3680-3p, hsa-miR-27a-5p, hsa-miR-586, hsa-miR-4260,
hsa-miR-6758-5p, hsa-miR-19a-3p, hsa-miR-92a-2-5p, hsa-miR-4309, hsa-miR-504-3p, hsa-miR-766-5p, hsa-miR-205-3p, hsa-miR-652-5p, hsa-miR-139-5p, hsa-miR-4682, hsa-miR-4436a, hsa-miR-7851-3p, hsa-miR-4480, hsa-miR-7112-5p, hsa-miR-3121-3p, hsa-miR-370-5p, hsa-miR-3689a-5p, hsa-miR-4701-5p, hsa-miR-432-3p, hsa-miR-4313, hsa-miR-668-3p, hsa-miR-4301, hsa-miR-3182, hsa-miR-6866-5p, hsa-miR-4481,
hsa-miR-616-5p, hsa-miR-324-3p, hsa-miR-6879-3p, hsa-miR-3155b, hsa-miR-675-5p, hsa-miR-4761-3p, hsa-miR-5189-5p, hsa-miR-6715b-5p, hsa-miR-4727-3p, hsa-miR-4469, hsa-miR-7107-5p, hsa-miR-548ac, hsa-miR-17-3p, hsa-miR-383-5p, hsa-miR-8088, hsa-miR-670-5p, hsa-miR-140-5p, hsa-miR-4654, hsa-miR-6876-3p, hsa-miR-6831-5p, hsa-miR-96-3p, hsa-miR-4731-3p, hsa-miR-6515-5p, hsa-miR-4454, hsa-miR-3184-5p,
hsa-miR-4433b-5p, hsa-miR-3679-5p, hsa-miR-466, hsa-miR-204-3p, hsa-miR-6735-5p, hsa-miR-5690, hsa-miR-6806-3p, hsa-miR-3972, hsa-miR-615-5p, hsa-miR-4508, hsa-miR-6511b-3p, hsa-miR-7156-5p, hsa-miR-6083, hsa-miR-4749-5p, hsa-miR-4274, hsa-miR-550a-5p, hsa-miR-200c-3p, hsa-miR-150-3p, hsa-miR-378c, hsa-miR-1203, hsa-miR-324-5p, hsa-miR-5189-3p, hsa-miR-767-5p, hsa-miR-6762-5p, hsa-miR-6884-3p,
hsa-miR-3646, hsa-miR-29c-5p, hsa-miR-3620-5p, hsa-miR-1236-3p, hsa-miR-6756-3p, hsa-miR-877-3p, hsa-miR-511-3p, hsa-miR-1238-3p, hsa-miR-1185-2-3p, hsa-miR-4651, hsa-miR-3692-3p, hsa-miR-664b-3p, hsa-miR-6839-3p, hsa-miR-651-3p, hsa-miR-4711-5p, hsa-miR-6828-5p, hsa-miR-5186, hsa-miR-5587-3p, hsa-miR-6085, hsa-miR-520c-3p, hsa-miR-4273, hsa-miR-6501-3p, hsa-miR-519b-5p, hsa-miR-134-5p, hsa-miR-4303,
hsa-miR-4798-5p, hsa-miR-3937, hsa-miR-633, hsa-miR-6840-3p, hsa-miR-1321, hsa-miR-425-5p, hsa-miR-3120-5p, hsa-miR-570-5p, hsa-miR-7106-3p, hsa-miR-184, hsa-miR-557, hsa-miR-216b-3p, hsa-miR-6795-3p, hsa-miR-4795-3p, hsa-miR-4269, hsa-miR-2467-5p, hsa-miR-4278, hsa-miR-7704, hsa-miR-6797-3p, hsa-miR-651-5p, hsa-miR-378b, hsa-miR-616-3p, hsa-miR-503-3p, hsa-miR-6871-5p, hsa-miR-4528,
hsa-miR-1972, hsa-miR-6082, hsa-miR-3158-3p, hsa-miR-3616-5p, hsa-miR-937-5p, hsa-miR-1266-5p, hsa-miR-520d-5p, hsa-miR-215-3p, hsa-miR-195-5p, hsa-miR-4764-5p, hsa-miR-2276-5p, hsa-miR-326, hsa-miR-379-5p, hsa-miR-4699-3p, hsa-miR-4740-3p, hsa-miR-589-3p, hsa-miR-363-5p, hsa-miR-3143, hsa-miR-494-3p, hsa-miR-1914-5p, hsa-miR-520b-3p, hsa-miR-10a-5p, hsa-miR-629-3p, hsa-miR-93-5p, hsa-miR-548e-5p,
hsa-miR-6727-3p, hsa-miR-6813-3p, hsa-miR-29b-1-5p, hsa-miR-3134, hsa-miR-4432, hsa-miR-3180-3p, hsa-miR-503-5p, hsa-miR-449b-5p, hsa-miR-554, hsa-miR-3927-5p, hsa-miR-6810-3p, hsa-miR-4479, hsa-miR-3921, hsa-miR-4455, hsa-miR-181a-2-3p, hsa-miR-374b-3p, hsa-miR-517c-3p, hsa-miR-4437, hsa-miR-4252, hsa-miR-5589-5p, hsa-miR-488-5p, hsa-miR-4708-3p, hsa-miR-3917, hsa-miR-4433b-3p, hsa-miR-939-5p,
hsa-miR-6720-5p, hsa-miR-181d-3p, hsa-miR-6753-5p, hsa-miR-135b-5p, hsa-miR-4324, hsa-miR-1184, hsa-miR-3135b, hsa-miR-1229-3p, hsa-miR-5000-3p, hsa-miR-154-5p, hsa-miR-548av-3p, hsa-miR-5583-3p, hsa-miR-548h-5p, hsa-miR-1301-3p, hsa-miR-301a-3p, hsa-miR-4657, hsa-miR-548u, hsa-miR-371b-5p, hsa-miR-889-3p, hsa-miR-6798-3p, hsa-miR-6751-3p, hsa-miR-376a-2-5p, hsa-miR-5194, hsa-miR-3157-3p, hsa-miR-6078,
hsa-miR-4751, hsa-miR-548ay-3p, hsa-miR-3117-3p, hsa-miR-658, hsa-miR-6881-5p, hsa-miR-381-3p, hsa-miR-6864-3p, hsa-miR-629-5p, hsa-miR-1264, hsa-miR-5009-3p, hsa-miR-6736-5p, hsa-miR-548ah-5p, hsa-miR-135b-3p, hsa-miR-6751-5p, hsa-miR-3064-5p, hsa-miR-8075, hsa-miR-6823-5p, hsa-miR-431-5p, hsa-miR-3973, hsa-miR-6827-3p, hsa-miR-6793-3p, hsa-miR-4524a-5p, hsa-miR-1284, hsa-miR-450b-5p, hsa-miR-526a-5p,
hsa-miR-6079, hsa-miR-378d, hsa-miR-1-3p, hsa-miR-6746-3p, hsa-miR-874-5p, hsa-miR-3135a, hsa-miR-498-5p, hsa-miR-4726-5p, hsa-miR-1306-5p, hsa-miR-513b-3p, hsa-miR-2681-5p, hsa-miR-4653-5p, hsa-miR-483-5p, hsa-miR-4999-3p, hsa-miR-4529-3p, hsa-miR-4296, hsa-miR-485-3p, hsa-miR-484, hsa-miR-548am-3p, hsa-miR-1245b-3p, hsa-miR-4749-3p, hsa-miR-4297, hsa-miR-4649-3p, hsa-miR-299-3p, hsa-miR-3662

microRNA set: negative regulation of DNA-templated transcription (GO:0045892)
